# NONHSAG054013

Organism: Homo sapiens
Source: miEAA, NPInter mature

microRNAs (4):
hsa-miR-133b, hsa-miR-212-5p, hsa-miR-216a-3p, hsa-miR-223-3p
